Organism: Mus musculus
Source: miEAA, miRTarBase mature

microRNAs (1):
- mmu-miR-301b-3p

microRNA set: Adh5
